microRNA set: negative regulation of cell proliferation involved in heart morphogenesis
Species: Homo sapiens
Database: miEAA, miRPathDB GO Biological process mature

microRNAs (2):
hsa-miR-181a-5p, hsa-miR-27b-3p
